Set: microtubule
Species: Homo sapiens
Database: Harmonizome dataset COMPARTMENTS Curated Protein Localization Evidence Scores
Description: Any of the long, generally straight, hollow tubes of internal diameter 12-15 nm and external diameter 24 nm found in a wide variety of eukaryotic cells; each consists (usually) of 13 protofilaments of polymeric tubulin, staggered in such a manner that the tubulin monomers are arranged in a helical pattern on the microtubular surface, and with the alpha/beta axes of the tubulin subunits parallel to the long axis of the tubule; exist in equilibrium with pool of tubulin monomers and can be rapidly assembled or disassembled in response to physiological stimuli; concerned with force generation, e.g. in the spindle. (Gene Ontology, GO_0005874)
Set type: cellular component
Association: protein-cellular component associations by integrating evidence from manual literature curation
Measurement: association by literature curation

Genes (352):
SIRT2 TUBG2 TUBG1 MAP2K2 CIMAP1D SPAG5 CENPE MC1R NUMA1 CEP57 DYNC2H1 BIRC5 KNSTRN SNPH CCT6A TMEM214 MTA1 CSNK1D KIF2C SRPRB CLASP1 CLASP2 PARP4 RADIL PAFAH1B1
ARHGEF2 GTSE1 MAP3K11 HDAC6 HDAC3 REEP2 DLG1 KIF11 KIF14 POLB KLHL22 KLHL21 SCTR KIF18A ENKD1 TUBB CEP162 BCL10 TBL1XR1 CDK1 CUL3 DRC4 TBL1X TRIM63 SELENOS
TUBB2A TUBB2B TUBGCP3 GRAMD2B CAPN6 CNP TUBA4A IQGAP2 IQGAP1 HID1 TCP11L1 CDK5RAP2 NDRG1 MACF1 LRPPRC TUBB6 CCT5 CCT4 CCT7 CCT3 CCT2 NCOR1 TUBB4B DNM1L DNM2
SEPTIN9 MAPRE1 SERP1 SNORA29 SPACA9 DYNC1H1 CCT8 CALM3 DCTN1 KNTC1 MAP10 ZW10 SKA2 SKA3 SKA1 DYNC1I2 CAMSAP1 TRIM55 TRIM54 MAP6 CALM1 CLMP TUBA1B TUBA1C ARL3
DST CYP2A6 DCXR CALM2 TUBA1A MAP1S KRIT1 FGF13 CLIP1 KIF18B BCAS3 TBCC TBCD PRC1 CRHBP ARFGEF2 TBCE MID2 SARM1 MID1 TUBGCP2 KIF4A ARL6 KIF9 RACGAP1
HAUS3 RP1L1 HAUS6 EHHADH HAUS7 DNM1 KATNAL1 KATNAL2 STAU2 EMD KATNB1 HAUS4 ZNF207 DCX HAUS2 HAUS5 HAUS1 CYLD RUSC1 KIFC1 KIFC3 EML4 EML6 EML1 KIFC2
DYNLT3 EML3 EML5 NUDC TUBB1 KLC2 SNTB2 KLC3 CFAP20 DYNLT1 KLC4 NDE1 ASB14 FSD1 EML2 DNM3 COA8 KIF5A SHROOM1 SHROOM2 SHROOM3 DYNLRB1 DYNLRB2 TUBA4B MAP1A
MAP1B DNAI1 DYNLT2 KIF5B KIF5C NIN KIF13B KIF13A TUBGCP6 TUBGCP5 TUBGCP4 FKBP4 NICN1 CEP170B SPRY2 STMN1 DNAL4 PCNT TUBA3E TUBA3C APC2 MAP1LC3B MAP1LC3C MAP1LC3A FEZ1
DNAI2 GPR142 MAP1LC3B2 SPAG17 TUBA3D FIGN CEP57L1 DVL1 GABARAPL3 GABARAPL1 NDEL1 DYNC1I1 LZTS2 NAV1 CPAP NINL GAS2L3 TUBE1 HAUS8 KIF17 INO80 ODF2 REEP4 KIF3B REEP3
TUBAL3 KIF3C CEP170 KIF3A KIF26B KIF26A CSPP1 INCENP INVS TEKT4 KIF15 TEKT1 TEKT3 TEKT2 TEKT5 RP1 DNAH9 DNAH8 DNAH5 DNAH7 DNAH6 DNAH1 TUBD1 DISC1 TBCA
DNAH17 DNAH14 MEFV HOOK2 HOOK3 KIF21B KIF6 DYNC2LI1 TPGS1 TPGS2 JAKMIP1 KIF21A WDR47 DNAH10 DNAH12 TBCB ARPC4 KIF4B PBXIP1 AURKA NEK2 NEK7 NEK6 LRRC49 DYNC1LI2
DYNC1LI1 RGS14 TUBA8 HOOK1 MTUS2 KIF25 MAP4 PTPN20 DNAH3 KIF22 GABARAP MAPT DYNLL1 TTLL1 SPAG6 DNAH11 DYNLL2 MAP7 MID1IP1 KIF24 KIF2B STIM1 KIF27 KIF2A MAP2
TPX2 KIF23 RASSF5 RASSF3 RASSF1 FAM110C KIF16B APPBP2 AXIN2 RMDN1 RCC2 TPPP3 KATNA1 MTUS1 KIF20A KIF1C KIF1B KIF1A KIF20B DCTN2 TTLL9 TTLL8 DNAH2 RMDN2 KIF12
RMDN3 AXIN1 DNM1P46 HSPH1 MAPRE3 TRPV4 MYO5A CKAP2 NEIL2 SSX2B NUSAP1 RANBP10 MAPRE2 MLPH MAP9 SSX2 CLIP2 SPAST MAP7D1 MAP7D2 MAP7D3 SS18 TPPP SLC8A3 MAP6D1
APC IGBP1
